isochorismatase activity
Pseudomonas aeruginosa PAO1, Gene Ontology annotations

Catalysis of the reaction: H2O + isochorismate = 2,3-dihydroxy-2,3-dihydrobenzoate + pyruvate.

Identifier: GO:0008908
Parent terms: is a leukotriene-A4 hydrolase activity
Aspect: molecular function
Evidence codes: IEA electronic annotation

Genes annotated directly (2):
- phzD1 (phenazine biosynthesis protein PhzD): enables, IEA
- phzD2 (phenazine biosynthesis protein PhzD): enables, IEA
